Gene list: LINC02716
Species: Homo sapiens
Database: Enrichr library lncHUB lncRNA Co-Expression
Set type: genes whose expression correlates most with the named gene across public RNA-seq samples
Resource: https://amp.pharm.mssm.edu/lnchub/

Genes (100):
- A1BG (alpha-1-B glycoprotein)
- ABCG5 (ATP binding cassette subfamily G member 5)
- ACBD4 (acyl-CoA binding domain containing 4)
- ACOT12 (acyl-CoA thioesterase 12)
- AGXT (alanine--glyoxylate aminotransferase)
- ALB (albumin)
- AMBP (alpha-1-microglobulin/bikunin precursor)
- ANG (angiogenin)
- ANGPTL3 (angiopoietin like 3)
- APCS (amyloid P component, serum)
- APOA1 (apolipoprotein A1)
- APOA2 (apolipoprotein A2)
- APOA5 (apolipoprotein A5)
- APOC1 (apolipoprotein C1)
- APOC2 (apolipoprotein C2)
- APOC3 (apolipoprotein C3)
- APOC4 (apolipoprotein C4)
- APOC4-APOC2 (APOC4-APOC2 readthrough (NMD candidate))
- APOH (apolipoprotein H)
- ARG1 (arginase 1)
- ASGR1 (asialoglycoprotein receptor 1)
- ASGR2 (asialoglycoprotein receptor 2)
- ASPDH (aspartate dehydrogenase domain containing)
- C17orf100 (chromosome 17 open reading frame 100)
- C4BPB (complement component 4 binding protein beta)
- C8A (complement C8 alpha chain)
- C8B (complement C8 beta chain)
- C8G (complement C8 gamma chain)
- CA5A (carbonic anhydrase 5A)
- CCL16 (C-C motif chemokine ligand 16)
- CDO1 (cysteine dioxygenase type 1)
- CFHR1 (complement factor H related 1)
- CFHR2 (complement factor H related 2)
- CPB2 (carboxypeptidase B2)
- CYP2D6 (cytochrome P450 family 2 subfamily D member 6 (gene/pseudogene))
- ETFB (electron transfer flavoprotein subunit beta)
- F12 (coagulation factor XII)
- F2 (coagulation factor II, thrombin)
- F7 (coagulation factor VII)
- FTCD (formimidoyltransferase cyclodeaminase)
- FUOM (fucose mutarotase)
- GALK1 (galactokinase 1)
- GAMT (guanidinoacetate N-methyltransferase)
- GCKR (glucokinase regulator)
- GLTPD2 (glycolipid transfer protein domain containing 2)
- GLYCTK (glycerate kinase)
- GOLT1A (golgi transport 1A)
- GPT (glutamic--pyruvic transaminase)
- HAAO (3-hydroxyanthranilate 3,4-dioxygenase)
- HAGH (hydroxyacylglutathione hydrolase)
- HAO1 (hydroxyacid oxidase 1)
- HJV (hemojuvelin BMP co-receptor)
- HP (haptoglobin)
- HPR (haptoglobin-related protein)
- HPX (hemopexin)
- HSD17B6 (hydroxysteroid 17-beta dehydrogenase 6)
- HSPB9 (heat shock protein family B (small) member 9)
- IL27 (interleukin 27)
- ITIH1 (inter-alpha-trypsin inhibitor heavy chain 1)
- ITIH3 (inter-alpha-trypsin inhibitor heavy chain 3)
- ITIH4 (inter-alpha-trypsin inhibitor heavy chain 4)
- KLKB1 (kallikrein B1)
- LEAP2 (liver enriched antimicrobial peptide 2)
- LRG1 (leucine rich alpha-2-glycoprotein 1)
- MASP2 (MBL associated serine protease 2)
- MAT1A (methionine adenosyltransferase 1A)
- MLXIPL (MLX interacting protein like)
- MST1 (macrophage stimulating 1)
- NR1I3 (nuclear receptor subfamily 1 group I member 3)
- NUDT7 (nudix hydrolase 7)
- OTC (ornithine transcarbamylase)
- PIPOX (pipecolic acid and sarcosine oxidase)
- PLA2G12B (phospholipase A2 group XIIB)
- PLGLB1 (plasminogen like B1)
- PLGLB2 (plasminogen like B2)
- PON1 (paraoxonase 1)
- PRAP1 (proline rich acidic protein 1)
- PROC (protein C, inactivator of coagulation factors Va and VIIIa)
- PXMP2 (peroxisomal membrane protein 2)
- RBP4 (retinol binding protein 4)
- RIDA (reactive intermediate imine deaminase A)
- SAA4 (serum amyloid A4, constitutive)
- SARDH (sarcosine dehydrogenase)
- SERPINA10 (serpin family A member 10)
- SERPINA4 (serpin family A member 4)
- SERPINC1 (serpin family C member 1)
- SERPIND1 (serpin family D member 1)
- SERPINF2 (serpin family F member 2)
- SLC10A1 (solute carrier family 10 member 1)
- SLC13A5 (solute carrier family 13 member 5)
- SLC27A5 (solute carrier family 27 member 5)
- SLC38A3 (solute carrier family 38 member 3)
- SPP2 (secreted phosphoprotein 2)
- SULT1A2 (sulfotransferase family 1A member 2)
- TFR2 (transferrin receptor 2)
- THPO (thrombopoietin)
- TM4SF5 (transmembrane 4 L six family member 5)
- UPB1 (beta-ureidopropionase 1)
- VTN (vitronectin)
- ZNF511-PRAP1 (ZNF511-PRAP1 readthrough)
